Organism: Homo sapiens
Source: ChEA3 tissue library, innate immunity
Content: genes co-expressed with the factor in samples of this tissue

Co-expressed genes (300):
GEMIN5 ZNF146 AHCTF1 HEATR1 WDR3 DHX15 UBA2 ICE1 BRIX1 WDR75 URB2 GNL3 PDCD11 CCT2 CEBPZ TCP1 NAT10 HSP90AB1 ILF2 TOMM70 VIRMA NFYA MSL3B DCAF13 FOXJ3
TWNK CTPS1 CCT8 RP11-603J24.9 RAB3GAP2 TFB2M SART3 PUM3 UTP20 DHX9 BAZ1B EPRS1 XRN2 HSPA8 USP7 GART ZC3H15 UTP14A ZNF202 BRD2 CCT5 DNM1L TBX20 RPF2 NUP153
PPIL1 MAK16 URB1 NSUN2 GPATCH4 NOL11 HNRNPC SYNCRIP NUP205 DDX21 ZBTB9 TBCE PUS7 LARP4 DDX55 API5 IPO7 POP1 MTRR CCT4 CSE1L PRMT5 MED1 USP10 CCT6A
RPS6KB1 ISG20L2 SUPT16H SRPK1 NOP58 SF3B3 DKC1 WRN UTP4 SLC10A5 RINT1 DNAJC21 GSPT1 XPO5 XRCC6 BORA LYAR DCAF1 MPHOSPH10 PPAT POGK EIF5 EIF2S1 ZFP91 UTP23
FIP1L1 MDC1 AKAP1 THAP12 DDX18 FBXO31 NOM1 DAP3 TAF5L DCLRE1A TRMT10A RAN CCT3 MNX1 NOLC1 UBQLN4 PPP1R8 RIOK1 ELOA LRPPRC HDGF ZHX1 MTREX TERF2 TRIT1
AC005682.6 NOP56 OGFOD1 OSBP PAICS RSL1D1 RPL7L1 PRKDC ZFR CAND1 TARS1 ZKSCAN5 XK CTD-2561J22.2 UBE3C NAA15 RBM18 FTSJ3 METAP1 NUP50 HSPD1 CTCF EIF4G2 RP11-415I12.2 CDC6
RUMY3 NCAPG2 ABCE1 DUSP5P1 CCAR1 NOB1 PBK TGS1 RLF WDR5 TSR1 CYB5B RPL12P10 WDHD1 CPSF7 NUP160 SRRD PRMT3 UBAP2L ATL2 BYSL EIF3J SQLE KPNA2 CDC25A
PDS5A ATAD2 BMS1 NDC1 SIGLEC29P XPO1 CNST TAF5 SPDL1 NBPF4 PAPOLA LARP1 ILF3 ZNF57 C5orf34 KARS1 ANAPC1 GAS2 GTSF1 METAP1D EEF1A1 COA7 RIOK2 RRP15 ODC1
NKRF SRSF1 POLR2B OLA1 ERLEC1P1 DLX1 PRAC2 AP1G1 UBQLN1 TRUB1 SIGLEC28P INTS13 NKD2 ASPM ONECUT2 NPM1 ZFP69B U2SURP HNRNPK CDCA2 FARSB GLT1D1 XRCC5 KIF14 NRDC
ANKRD17 TIMELESS TAF4 CENPF PTGES3 RP11-599J14.2 HBS1L VARS1 YBX1 RAD21 GTPBP4 DDX10 PGAM5 PIP5K1A RP11-551L14.8 CSPP1 TOP2A IFITM5 ZNF705EP USP1 EIF3C ATP8B2 NOP14 PTMA TMED6
DNAJC2 RNGTT PPP4R3B MAPK6 NOC3L KIF2C SNX18P7 RP3-468K18.6 SRP72 PA2G4 ABCF1 UTP25 SBDSP1 CAPRIN1 POLR3B LBR MORF4L2 KHDC4 PARP1 TXLNG DDX50 GTF3C4 GMPS NAA50 TDG
ZBED4 TASOR2 UCHL5 NIFK AHSA1 LSG1 SDAD1 MCM4 NUF2 ATP2A2 BCLAF1 HOXB4 AURKA RP11-540B6.3 PRMT1 TRDC RBM27 SMARCC1 MTHFD1L NUFIP1 PABPC4 SUB1 IQCB1 STIL DLGAP5

Transcription factor: ZNF473 (zinc finger protein 473)
